MYRIP (Homo sapiens): relations recorded in curated interaction databases

MYRIP interacts with C1orf216 (IntAct/BioGRID) [PMID 25416956, 32296183]; CAV1 (IntAct/DIP) [PMID 19706440]; GRB2 (IntAct) [PMID 17474147]; HNRNPL (BioGRID) [PMID 28611215]; MYO7A (BIND/HPRD) [PMID 11964381, 12485990]; NCK1 (IntAct) [PMID 17474147]; OIP5 (IntAct/BioGRID) [PMID 32296183]; PIK3R1 (IntAct) [PMID 17474147]; RAB27A (IntAct/BioGRID/HPRD) [PMID 12590134, 32296183]; RAB27B (IntAct/BioGRID) [PMID 32296183]; VPS26C (IntAct) [PMID 35914814].